# hyperopia

Organism: Danio rerio
Source: Alliance of Genome Resources disease annotations
Evidence codes: IEA electronic annotation; TAS traceable author statement

A refractive error that is characterized by rays of light entering the eye parallel to the optic axis are brought to a focus behind the retina, as a result of the eyeball being too short from front to back.

Associated genes (4):
- nog3 (noggin 3): implicated via orthology, IEA based on NOG (Hsa)
- mfrp (membrane frizzled-related protein): implicated, TAS (mw78) PMID:28002843 | implicated via orthology, IEA based on MFRP (Hsa)
- myrf (myelin regulatory factor): implicated via orthology, IEA based on MYRF (Hsa)
- nog1 (noggin 1): implicated via orthology, IEA based on NOG (Hsa)

Further genes annotated to more specific terms (8):
- bmp4 (bone morphogenetic protein 4)
- chn1 (chimerin 1)
- colec11 (collectin subfamily member 11)
- foxl2a (forkhead box L2a)
- foxl2b (forkhead box L2b)
- mafba (MAF bZIP transcription factor Ba)
- mafbb (v-maf avian musculoaponeurotic fibrosarcoma oncogene homolog Bb)
- sall4 (spalt-like transcription factor 4)

Identifier: DOID:9834
Synonyms: far-sightedness; farsightedness; hypermetropia
Parent terms: is a refractive error
Child terms with annotated genes: tarsal-carpal coalition syndrome (2); strabismus (8)
